SBSN (Homo sapiens): relations recorded in curated interaction databases

SBSN interacts with ACE2 (BioGRID) [PMID 36057605]; ADIPOR2 (BioGRID) [PMID 35993436]; ADSS2 (BioGRID) [PMID 33961781]; AGPAT1 (BioGRID) [PMID 33961781]; ALDH3A1 (BioGRID) [PMID 33961781]; APIP (BioGRID) [PMID 33961781]; ARHGAP36 (IntAct/BioGRID) [PMID 32203420]; ATP6AP2 (BioGRID) [PMID 33961781]; C18orf21 (BioGRID) [PMID 33961781]; C1orf146 (BioGRID) [PMID 33961781]; C1orf35 (BioGRID) [PMID 33961781]; CCNC (BioGRID) [PMID 33961781]; CCNYL1 (IntAct/BioGRID) [PMID 28514442, 33961781]; CCR1 (BioGRID) [PMID 33961781]; CDC42EP4 (BioGRID) [PMID 33961781]; CDH1 (BioGRID) [PMID 25468996]; CDK15 (IntAct/BioGRID) [PMID 28514442, 33961781]; CFAP298 (BioGRID) [PMID 33961781]; CFTR (IntAct) [PMID 29924966]; CHD3 (BioGRID) [PMID 28977666]; CHD4 (BioGRID) [PMID 28977666]; CUL1 (BioGRID) [PMID 33961781]; CUL4A (BioGRID) [PMID 32235678]; CYLD (BioGRID) [PMID 27591049]; DDX24 (BioGRID) [PMID 35864588].
SBSN interacts with DDX3X (BioGRID) [PMID 34445801]; DIPK2A (BioGRID) [PMID 33961781]; DTL (BioGRID) [PMID 33961781]; DUSP12 (BioGRID) [PMID 28675297]; E2F6 (BioGRID) [PMID 33961781]; EDF1 (BioGRID) [PMID 33961781]; EPHA1 (IntAct/BioGRID) [PMID 35384245]; EPHX4 (BioGRID) [PMID 33961781]; FAF1 (BioGRID) [PMID 28443643]; FANCD2 (BioGRID) [PMID 31180492]; FBXW7 (BioGRID) [PMID 33658012]; FCF1 (IntAct/BioGRID) [PMID 28514442, 33961781]; FHIP2A (IntAct) [PMID 34882091]; FIBIN (BioGRID) [PMID 33961781]; FNDC5 (BioGRID) [PMID 33961781]; FTH1 (BioGRID) [PMID 33961781]; GALNT9 (BioGRID) [PMID 33961781]; GMCL1 (IntAct/BioGRID) [PMID 26186194, 28514442, 33961781]; GOT1 (BioGRID) [PMID 33961781]; GSK3A (IntAct/BioGRID) [PMID 30824926]; GUCY1A1 (BioGRID) [PMID 33961781]; HEY2 (BioGRID) [PMID 33961781]; INPP5A (BioGRID) [PMID 33961781]; KIF23 (BioGRID) [PMID 31586073]; LRRC10 (BioGRID) [PMID 33961781].
SBSN interacts with LRRK2 (IntAct) [PMID 31046837]; MBNL1 (BioGRID) [PMID 33961781]; MCM2 (BioGRID) [PMID 25963833]; MCM5 (BioGRID) [PMID 25963833]; MMRN1 (BioGRID) [PMID 33961781]; MSH2 (IntAct/BioGRID) [PMID 34591612]; MYC (BioGRID) [PMID 36424410]; MYCBPAP (BioGRID) [PMID 33961781]; NCALD (IntAct/BioGRID) [PMID 32296183]; NCAPD3 (IntAct) [PMID 29028794]; NDUFS5 (BioGRID) [PMID 33961781]; NECTIN2 (BioGRID) [PMID 33961781]; NFKB1 (IntAct) [PMID 25609649]; NINL (BioGRID) [PMID 26485645]; NLRP7 (BioGRID) [PMID 33838681]; NR3C1 (BioGRID) [PMID 35124280]; OR2A4 (BioGRID) [PMID 33961781]; P2RX6 (BioGRID) [PMID 33961781]; PHAF1 (IntAct/BioGRID) [PMID 26186194, 28514442, 33961781]; PHF11 (BioGRID) [PMID 33961781]; PHF8 (BioGRID) [PMID 33961781]; PI4KA (IntAct/BioGRID) [PMID 28514442]; PI4KAP1 (BioGRID) [PMID 33961781]; PIGT (BioGRID) [PMID 33961781]; PINK1 (BioGRID) [PMID 31300519, 33961781].
SBSN interacts with PLD4 (BioGRID) [PMID 35007762]; POC5 (IntAct) [PMID 30845169]; POLK (IntAct/BioGRID) [PMID 26496610]; PPP2R2B (BioGRID) [PMID 33961781]; PRSS16 (BioGRID) [PMID 33961781]; PTEN (BioGRID) [PMID 29117568]; RAB9B (BioGRID) [PMID 33961781]; RAF1 (BioGRID) [PMID 36244648]; RANBP9 (BioGRID) [PMID 34383978]; RECQL4 (BioGRID) [PMID 29229926]; RNF4 (BioGRID) [PMID 29180619]; RNF8 (BioGRID) [PMID 35831895]; RNLS (IntAct) [PMID 30456273]; SLC1A1 (IntAct/BioGRID) [PMID 28514442, 33961781]; SLC25A6 (BioGRID) [PMID 33961781]; SSUH2 (BioGRID) [PMID 33961781]; ST8SIA1 (BioGRID) [PMID 33961781]; STAG1 (BioGRID) [PMID 31010829]; STK16 (BioGRID) [PMID 33961781]; STX17 (BioGRID) [PMID 33961781]; SUSD3 (IntAct/BioGRID) [PMID 26186194, 28514442, 33961781]; TBC1D22B (IntAct/BioGRID) [PMID 28514442, 33961781]; TEFM (BioGRID) [PMID 33961781]; TNIP1 (BioGRID) [PMID 36898370]; TOX4 (BioGRID) [PMID 33961781].
SBSN interacts with TP53 (BioGRID) [PMID 32807901]; TRIM37 (BioGRID) [PMID 32908313]; TRIM41 (BioGRID) [PMID 33961781]; UPK1A (BioGRID) [PMID 33961781]; VAV1 (IntAct/BioGRID) [PMID 28514442, 33961781]; VNN2 (BioGRID) [PMID 33961781]; YAF2 (BioGRID) [PMID 33961781]; ZC3HC1 (BioGRID) [PMID 33961781]; ZDHHC19 (BioGRID) [PMID 33961781]; ZNF550 (BioGRID) [PMID 33961781]; ZNF598 (BioGRID) [PMID 28685749]; ZNF674 (BioGRID) [PMID 33961781]; ZRANB1 (BioGRID) [PMID 35944360]; ZSCAN12 (IntAct/BioGRID) [PMID 28514442, 33961781]; ZSCAN20 (IntAct/BioGRID) [PMID 26186194, 28514442, 33961781].